IRF2
Homo sapiens, miEAA, NPInter mature

microRNAs (27):
hsa-miR-145-3p hsa-miR-23b-3p hsa-miR-4282 hsa-miR-3180-3p hsa-miR-493-3p hsa-miR-199b-3p hsa-miR-4267 hsa-miR-513b-5p hsa-miR-323a-3p hsa-miR-199a-3p hsa-miR-106a-3p hsa-miR-5195-3p hsa-miR-296-3p hsa-miR-766-3p hsa-miR-512-3p hsa-miR-10a-3p hsa-miR-186-3p hsa-miR-130a-3p hsa-miR-23c hsa-miR-30d-3p hsa-miR-593-3p hsa-miR-513a-3p hsa-miR-23a-3p hsa-miR-449c-3p hsa-miR-125b-2-3p
hsa-miR-3200-3p hsa-miR-1197
